Organism: Homo sapiens
Source: Enrichr library Orphanet Augmented 2021
Set type: genes associated with a disease
Resource: http://www.orphadata.org/

Genes (101):
AAK1 AGO3 AKAP9 ALMS1 ANKHD1 ANKRD17 ANKRD36 ANKRD36C ARID1B ASH1L ATF7IP ATRX ATXN2 BDP1 BIRC6 BLTP1 BOD1L1 BPTF BRAF BRWD1 CEP350 CHD2 CHD6 CLASP1 DDHD1
DMTF1 EMSY EP300 EP400 FRYL GATAD2B GIGYF2 GON4L GPATCH8 HECTD4 HELZ HERC1 HUWE1 KANSL1 KAT6A KAT6B KMT2A KMT2C KMT2E KPNA5 MACF1 MBD5 MDN1 MGA MYCBP2
MYO9A NCOR1 NIPBL NKTR NR2C2 NSD3 PHC3 PHF3 PHIP POGZ POU2F1 PRRC2C RALGAPA1 RBM26 RBM33 REV3L RFX7 RPAP2 RPRD2 RSF1 SCAI SETD2 SETD5 SHPRH SMARCC2
SMG1 SMG1P1 SON SPEN TAF1 TAOK1 TNRC6A TNRC6B TTBK2 UBN2 UBR4 UBR5 USF3 USP34 VPS13B VPS13C VPS13D WNK1 YLPM1 ZFC3H1 ZNF236 ZNF292 ZNF37BP ZNF445 ZNF609
ZNF621

Gene list: Acute myeloid leukemia with 11q23 abnormalities ORPHA:98831
